GO term: interleukin-27 binding
Species: Mus musculus
Database: Gene Ontology annotations
Description: Binding to interleukin-27.
Identifier: GO:0045513
Synonyms: IL-27 binding
Parent terms: is a interleukin-17 binding
Aspect: molecular function
Evidence codes: IEA electronic annotation; ISO sequence orthology

Genes annotated directly (1):
- Il12a (interleukin 12a): enables, IEA; ISO
